dermal cysts
Mus musculus (genes given as human orthologs), Harmonizome dataset MPO Gene-Phenotype Associations

abnormal membranous sacs appearing in the dermis (Mammalian Phenotype Ontology, MP_0001247)

Link: http://www.informatics.jax.org/searches/Phat.cgi?id=MP:0001247
Set type: phenotype
Association: gene-phenotype associations from phenotyping studies of knockout mice
Measurement: association by various assays depending on phenotype

Genes (7):
PORCN HR VDR RXRA PTCH1 CDC42 APC
